Organism: Homo sapiens
Source: miEAA, miRBase Seed family mature

microRNAs (1):
hsa-miR-3160-3p

microRNA set: GAGCUGA
